# FYCO1

Organism: Homo sapiens
Source: miEAA, NPInter mature

microRNAs (73):
hsa-miR-520c-3p, hsa-miR-378a-5p, hsa-miR-378c, hsa-miR-519d-3p, hsa-miR-142-3p, hsa-miR-422a, hsa-miR-126-3p, hsa-miR-3125, hsa-miR-373-3p, hsa-miR-302c-3p, hsa-miR-3123, hsa-miR-577, hsa-miR-4297, hsa-miR-615-3p, hsa-miR-3163, hsa-miR-302d-3p, hsa-miR-30e-3p, hsa-miR-342-3p, hsa-miR-96-3p, hsa-miR-30b-3p, hsa-miR-301a-3p, hsa-miR-20a-3p, hsa-miR-130a-3p, hsa-miR-409-3p, hsa-miR-30a-3p,
hsa-miR-1270, hsa-miR-494-3p, hsa-miR-519a-3p, hsa-miR-520b-3p, hsa-miR-93-3p, hsa-miR-302b-3p, hsa-miR-1253, hsa-miR-520f-3p, hsa-miR-301b-3p, hsa-miR-106b-3p, hsa-miR-520a-3p, hsa-miR-520d-3p, hsa-miR-302a-3p, hsa-miR-3159, hsa-miR-9-3p, hsa-miR-218-1-3p, hsa-miR-378a-3p, hsa-miR-4311, hsa-miR-134-5p, hsa-miR-203a-3p, hsa-miR-526b-3p, hsa-miR-548t-5p, hsa-miR-378b, hsa-miR-519b-3p, hsa-miR-92a-2-5p,
hsa-miR-454-3p, hsa-miR-4295, hsa-miR-182-3p, hsa-miR-659-3p, hsa-miR-20b-3p, hsa-miR-3146, hsa-miR-3153, hsa-miR-17-3p, hsa-miR-519c-3p, hsa-miR-520e-3p, hsa-miR-130b-3p, hsa-miR-372-3p, hsa-miR-620, hsa-miR-944, hsa-miR-3166, hsa-miR-3666, hsa-miR-302e, hsa-miR-30d-3p, hsa-miR-548i, hsa-miR-3118, hsa-miR-1271-5p, hsa-miR-30c-1-3p, hsa-miR-106a-3p
